cerebellar ataxia, impaired intellectual development, and dysequilibrium syndrome 4
Xenopus laevis, Alliance of Genome Resources disease annotations

A cerebellar ataxia, impaired intellectual development, and dysequilibrium syndrome that has material basis in homozygous or compound heterozygous mutation in the ATP8A2 gene on chromosome 13q12.13.

Identifier: DOID:0070559
Synonyms: ATP8A2-RELATED CONDITION; CAMRQ4; CAMRQ syndrome 4; cerebellar ataxia and mental retardation with or without quadrupedal locomotion 4; CEREBELLAR ATAXIA, INTELLECTUAL DISABILITY, AND DYSEQUILIBRIUM SYNDROME 4; cerebellar ataxia, mental retardation, and disequilibrium syndrome 4
Parent terms: is a cerebellar ataxia, impaired intellectual development, and dysequilibrium syndrome
Evidence codes: IEA electronic annotation

Associated genes (1):
- atp8a2.L (ATPase, aminophospholipid transporter, class I, type 8A, member 2 L homeolog): implicated via orthology, IEA based on ATP8A2 (Hsa)
